Organism: Homo sapiens
Source: Human Phenotype Ontology gene annotations

Genes with this phenotype in their diseases (3):
- LMNA (lamin A/C): congenital muscular dystrophy due to LMNA mutation (OMIM:613205, 2/15)
- SLC19A2 (solute carrier family 19 member 2): Thiamine-responsive megaloblastic anemia syndrome (ORPHA:49827, occasional)
- SPRED1 (sprouty related EVH1 domain containing 1): Legius syndrome (ORPHA:137605, very rare)

Phenotype: Paroxysmal atrial tachycardia
Identifier: HP:0006671
Parent terms: is a Paroxysmal supraventricular tachycardia
